Organism: Xenopus tropicalis
Source: Alliance of Genome Resources disease annotations
Evidence codes: IEA electronic annotation

Associated genes (5):
- nos1 (nitric oxide synthase 1): marker via orthology, IEA based on Nos1 (Rno)
- pparg (peroxisome proliferator activated receptor gamma): marker via orthology, IEA based on Pparg (Rno)
- rxra (retinoid X receptor alpha): marker via orthology, IEA based on Rxra (Rno)
- slc25a4 (solute carrier family 25 member 4): marker via orthology, IEA based on Slc25a4 (Rno)
- smad3 (SMAD family member 3): marker via orthology, IEA based on Smad3 (Rno)

Disease: alcoholic cardiomyopathy
Disease of CARDIAC MUSCLE resulting from chronic excessive alcohol consumption. Myocardial damage can be caused by: (1) a toxic effect of alcohol; (2) malnutrition in alcoholics such as THIAMINE DEFICIENCY; or (3) toxic effect of additives in alcoholic beverages such as COBALT. This disease is usually manifested by DYSPNEA and palpitations with CARDIOMEGALY and congestive heart failure (HEART FAILURE).
Identifier: DOID:12935
Synonyms: alcohol-induced heart muscle disease; dilated cardiomyopathy secondary to alcohol
Parent terms: is a extrinsic cardiomyopathy; is a Alcohol-Related Disorders
